# abolished protein phosphorylation during cellular response to salt stress

Organism: Schizosaccharomyces pombe
Source: PomBase single-locus phenotype annotations

A cellular process phenotype observed in the vegetative growth phase of the life cycle in which the phosphorylation of one or more specific proteins, or of specific protein sites, does not occur during a cellular response to salt stress.

Genes whose perturbation gives this phenotype (3):
- rga4 (Rho-type GTPase-activating protein Rga4): rga4deltaN (partial_amino_acid_deletion, Overexpression, Western blot assay) PMID:20164182
- rga7 (Rho-type GTPase-activating protein Rga7): rga7+ (wild_type, Overexpression, Western blot assay) PMID:20164182
- ssp1 (calcium/calmodulin-dependent (CaMKK) protein kinase Ssp1): ssp1delta (deletion, Western blot assay) PMID:28600551

Identifier: FYPO:0006709
Synonyms: abolished protein phosphorylation during cellular response to salt stress during vegetative growth; protein phosphorylation abolished during cellular response to salt stress
Parent terms: is a abolished protein phosphorylation during vegetative growth
